Organism: Homo sapiens
Source: Probes & Drugs

Targets (6):
- RORC (RAR related orphan receptor C): biochemical pActivity 5.0
- LMNA (lamin A/C): biochemical pActivity 4.5
- MAPT (microtubule associated protein tau): biochemical pActivity 4.4
- NPSR1 (neuropeptide S receptor 1): biochemical pActivity 5.5
- PTPN11 (protein tyrosine phosphatase non-receptor type 11): biochemical pActivity 4.9
- FTL (ferritin light chain): biochemical pActivity 4.45

Compound: CLOBETASONE BUTYRATE
